Organism: Sus scrofa
Source: Gene Ontology annotations
Aspect: biological process
Evidence codes: IBA biological aspect of ancestor; IEA electronic annotation

Genes annotated directly (3):
- NCBP3 (nuclear cap binding subunit 3): involved in, IEA
- PHAX (phosphorylated adaptor for RNA export): involved in, IEA; IBA
- NCBP1 (nuclear cap binding protein subunit 1): involved in, IEA

GO term: snRNA export from nucleus
The directed movement of snRNA from the nucleus to the cytoplasm.
Identifier: GO:0006408
Synonyms: snRNA export from cell nucleus; snRNA export out of nucleus; snRNA transport from nucleus to cytoplasm; snRNA-nucleus export
Parent terms: is a RNA export from nucleus; is a snRNA transport
